Organism: Homo sapiens
Source: Harmonizome dataset CCLE Cell Line Gene Expression Profiles
Set type: cell line
Association: gene-cell line associations by differential expression of gene across cell lines
Measurement: gene expression by microarray

High expression (660):
SERPINC1, ADH6, G6PC1, HPR, HLF, ABCG8, IGSF1, CHDH, HP, F10, ISM2, ITIH3, CYP8B1, CYP3A43, FBXO31, CIDEB, ELP1, SRY, RGN, ITIH1, APOM, MIXL1, C8B, EPO, APOA5,
SLC5A9, HEPACAM, SLC13A5, IGDCC3, F2, ADH4, SULT2A1, ALG1, FXYD1, HNMT, BPIFB2, C8A, ACSS3, APOB, PRODH2, F11, HGD, APOC3, NAGPA, RHBG, SLC39A14, GMPR2, KHK, PHAF1, PLPPR1,
TPPP2, NOP9, PRPSAP1, RBP4, EML4, A2M, AMN, LEAP2, SP5, APOH, ORM2, ASGR1, SNX5, DEPP1, ETFB, SSUH2, GPHA2, LCAT, CPPED1, ANG, SERPINA7, TKFC, PCYT2, TMEM150A, INHBC,
SLC22A7, SLC17A2, C2orf72, ACADSB, FTCD, ITIH2, AHSG, TF, CYP27A1, GPC3, SLC17A9, SERPINA4, FMO5, NEU4, PTCHD4, AKR1D1, APOA1, CCL16, FETUB, ABCC6, PGC, C20orf204, SLC13A3, SARDH, SERPINF2,
MBL2, CRYAA, GLTPD2, MGC12916, APOF, ABCG5, CPN2, SERPIND1, AOC3, HAMP, VPS54, TTC38, PROC, HNF4A, GPT2, HAGLR, HGFAC, APOA2, PECR, COL27A1, HYAL1, SERPINA6, DCAF11, AGXT, ASGR2,
CPB2, SLC2A9, OXA1L, DUSP9, ADRA2C, C2, AMT, MST1, SLC67A2, WDR59, FITM2, ADH5, KLB, NEDD4L, PIGZ, NGDN, DHRS1, ETV4, LOC728730, SERPINA5, NR0B2, C4BPA, ANGPTL8, SERPINA10, CYP3A7,
TRIM50, ARG1, SLC38A3, MTTP, WFIKKN1, VWCE, GLUD1, SOAT2, SULT1A2, PUS10, TM4SF5, AGMAT, CA5A, HPN, TMEM106A, SERPINF1, C5, ZCCHC2, SPTLC3, IL17RB, BEST4, DCTN5, B3GNT1, C17orf100, MAT1A,
SLC1A2, FGG, TFB1M, ALB, ASPSCR1, C3, ART4, LGALS8-AS1, TRIM24, GNMT, CHST13, KCNJ10, PLA2G12B, OTX1, TECTB, FGL1, SEMA3G, DRC7, SNORC, ACP1, F13B, SEMA4G, EPOP, MPHOSPH10, MIA2,
IGFBP1, PIPOX, ALDH4A1, EHBP1, XYLB, PSMB5, TRIM15, RPS6KA3, INSIG2, FGA, PEBP1, AMBP, ATG4B, LINC00574, TMEM86B, CST3, SERPINA1, ORM1, AFP, KNG1, ACTA1, DIO1, ANO7, NPM2, GK,
TMEM177, TTR, RNASE4, SLC51A, ZCCHC3, AGBL5, HPD, EXOSC6, CNNM3, SLC30A10, FABP2, SLC22A31, PFKFB1, MOGAT3, DNMT3L, ENPP1, DQX1, PROZ, LCN15, HECTD1, COASY, PCYOX1, EXOC3L4, SLC22A9, CRLS1,
APOE, SMYD5, C1orf115, TYMSOS, ACOX2, BHMT, SLC23A2, TRPC4AP, ZNF556, MCEE, PAH, GLYCTK, A1CF, RBP5, MPC1, MGST2, ELOVL2, MVD, SLC47A1, HNF1A, MMP11, FGB, LOC100505985, MLLT10, POR,
VSNL1, HEXIM2, UGT2A3, SLC6A4, CNNM2, NDRG2, LINC00526, SLC6A11, C14orf119, SULT1A1, CYP7A1, SHBG, MATN3, SLC35D2, AGT, F7, DEXI, SLC2A2, CYP19A1, LINC01549, PEG3-AS1, NAT8, SLC39A5, UPK3A, EFCAB12,
LIPC, EIF2B4, ESPN, PAQR9, USP27X, RTKN, RFNG, MYOM3, ZSWIM5, ITPKA, SCN1A, NPC1L1, F5, ONECUT1, NEURL2, FZD5, GALK1, LRRC20, SSC4D, ECI2, ALDH18A1, ZNF503-AS2, NR1H4, MYORG, FABP1,
MBNL3, ATP2A1, FITM1, TAT, CRLF1, ODAM, RAB42, INHA, TTLL4, ORMDL3, PMM2, ACAA2, LOC100505727, SFXN5, SPHK1, ACOX1, RDH12, NOTUM, ARSB, TMEM37, AAMP, FGFR4, PRPF6, CFI, PIGF,
TMPRSS6, TRIM10, FKBP1B, CLDN19, NEDD8, PREB, CDIP1, MAN1A1, ANGPTL3, CDC34, ARSL, NKD1, TMEM198, ANKS4B, CFDP1, TMEM121, PSMF1, MPST, NINJ1, TUBB1, NRL, LRRC3, SLC5A6, SLC7A9, CP,
ZRANB3, DAD1, SEC23A, ACSM5, MMD, ARHGAP18, GPER1, RBBP9, GCKR, THPO, CDR2, FGFR3, ALDH1B1, TM9SF1, MTERF4, GPD1, EARS2, PPP1R16A, GJB1, IL1RN, CDHR2, NANP, PRKAB2, FOXK2, AMDHD1,
LPAR6, ARID3A, SLC23A1, ALDH1L1, CX3CL1, RAB17, AFM, GPAM, LOC100505853, TGFBR3, PYCR1, BCL2L2, PHYHIPL, PART1, NUBPL, SLC51B, ENPP3, PEG3, TMEM135, RRBP1, MRPL50, ABAT, DHRS2, HPX, LDHD,
NIPSNAP1, CREB3L3, KCNQ1OT1, SEMA6B, DMTN, HOXD1, RELN, MAIP1, SERPINA12, GDPD5, PPIF, AUH, PAQR8, PDIA5, ZNF189, PIGU, MRS2, CEACAM1, STKLD1, GREB1, C4BPB, VTN, LOC100507194, PRTG, SEC13,
PKLR, LGALS2, PEG10, AQP11, NAALADL1, GATA4, TDRP, GORASP2, SRC, HSD17B2, CLUHP3, GNG5, ADGRG3, KANK1, MRPL46, PALB2, MIMS2, ING5, AGFG2, TACO1, FZD4, UCKL1, RABEPK, TMED6, CHPT1,
NDUFAB1, POLR3E, SLC25A33, ST6GAL1, CCL20, AKIRIN1, NCOA4, PCK2, CIDEC, PLCB1, NR6A1, SLC5A11, TMEM181, GPX3, ALDOB, SLC9B2, ACAA1, KLC4, MOGAT2, ERICH4, PLCXD1, EEFSEC, RALGAPA1, SLC28A1, UGGT1,
GMPPA, ITPR2, LOC100506860, PDPK1, GLRX5, ENTPD5, SPHAR, MISO1, PHF10, SRARP, LOC200772, RAB11FIP4, GATB, EDA, SLC6A12, UBD, FBXL21P, MSRB1, CRYL1, STAU1, KHNYN, CAPN10, LOC100506358, OBSL1, KRTAP3-1,
VPS25, APOC1, MLXIPL, LEO1, STK25, PLLP, SLC26A6, NHEJ1, GEMIN2, LIME1, NUBP1, ZIM2, FAM43B, DBH-AS1, SERPINA3, ADAMTS10, SERGEF, MOGAT1, STXBP4, C8G, HAL, TMEM52, SIAH2, DCXR, ERCC8,
DDO, MRPL14, SLC38A11, ATP7B, HRC, MERTK, FXN, SCFD1, APOA4, SHPK, CERS4, P4HB, CFB, ACAT2, EHHADH, ATP1A2, SELENOP, SLC25A1, SEL1L2, LGR5, CCR6, ATE1, TAFA4, ACSF2, DLK1,
PLEKHB1, NFIL3, ANGPTL1, SURF4, HSD17B4, ABCC2, FAXDC2, GIPC2, SCARNA2, GALM, UGT2B4, PCIF1, ARFRP1, CD7, CDS2, FAM20A, RHOBTB1, CPN1, FYB2, HAAO, CPLX2, GGCX, VIL1, SLC16A3, SYN3,
FAM169A, OAF, DKK4, SCML1, ZSCAN5A, PDXDC1, SLC29A4, ADCY9, SLC22A23, CUL7, SESTD1, CDH15, SEPHS2, CYB5A, DGAT2, RABGGTA, LYRM4, COQ8A, EPB41L5, MAPK6, SOX5, FASTKD5, KLHL14, TFR2, LINC02905,
FER, PLXNB1, DYDC2, CPNE1, AKAP1, LOC100506368, PLA2G1B, SDR39U1, PSKH1, CYP4F2, SEPTIN2, PLG, FREM1, ZFYVE9, LRRC75B, RPL27A, ZNF385C, NEU1, ZFAND2A, SLC66A2, TTLL11, SLC25A47, AJUBA, MTSS2, SLC46A1,
LOC100506405, SLC26A3, NR5A1, PCK1, CYP4F12, TCEA3, FBXL8, AKR1C1, KCNC3, SNTB1

Low expression (254):
CDK10, CDC42SE1, LOC100507534, SRI, PEX7, SPESP1, IFT43, SMARCC2, GCSAML, KRT2, PARP6, TAS2R50, SMIM21, INSIG1, OR3A1, KBTBD12, PAK1, SOFU1, TRAV22, SLC35A4, RAD9B, LHFPL5, CNGA3, HECA, WDR44,
MFSD2A, CHD3, SETD7, CFAP52, ADA2, STARD6, C1orf216, IL12B, SNHG15, RUBCN, GPR180, PABIR2, PRELID3B, BCAT2, ARMH1, AHI1-DT, BTBD10, MYO9A, LOC100289092, ATF7IP, TRIM68, TENT5D, EID1, LOC100130992, PREX2,
INTS3, CCDC14, GALNT7, LOC100130331, ATR, CEP85L, LOC286177, ISLR, LOC283887, IDS, TEX30, ZMIZ2, RDH8, CD300LF, SNX19, ANKRD13D, SH2B2, ADCY3, LOC100506834, SLC8A2, MMP27, PILRA, PPIEL, LOC100131496, OR5J2,
KIF25, CD300LG, NSRP1, HCN1, CD47, ARL8A, ABRACL, IFNA2, RGS13, RBM23, TRERF1, PFKM, MSANTD1, RNF14, PDP1, CDKL2, LOC730236, JMJD8, NSD1, HSD3B2, NPFFR2, PLP2, LINGO2, ZNF75A, ZNF302,
PLB1, DNAH7, KCNV2, HPSE, NLRP11, FAM186B, ACAP2, RNASEL, GRK4, ODF2L, BRDT, FSCN2, AAGAB, FLACC1, TRAPPC10, ZNF876P, C7orf25, HDHD5, EMC10, H2BW2, SOSTDC1, EXOC1, LOC100505685, CDYL2, ZNF701,
LRRC66, MAP3K5, MSL3, TEX26-AS1, LCA5L, DEFA5, TSIX, DAB1, CFAP47, CCM2L, GCNA, ZBTB25, DOCK9, TBX19, MEIOC, ZNF35, INPP5K, IL4, CCND3, SUMF2, NUDCD3, TMEM225, SPACA7, BICD1, NEK7,
FLJ37035, PROK1, RIBC1, TTC21A, KLHDC1, CST11, OGA, NPY5R, EN2, TSPAN18, SELENOH, LOC100505710, ARMC10, PTPRE, FAR1, ATL3, PIK3R3, PXMP4, ANXA2P3, AMBN, TYW2, SLC45A4, LSG1, H3C1, SLC41A1,
CSRNP2, AR, GNA14, ASPHD2, KLHL42, CD81, NUMBL, PPY2P, CDC42EP3, SLC30A4, KERA, P2RX3, PRL, CAPN14, APOLD1, FAM187B, PHF20L1, KCNIP4, CNTN2, JUNB, HK1, ZNF717, PFKFB3, PFKP, TTTY5,
SOX1, HLA-DRB1, C6orf47, CFAP20DC, KRT76, BUD31, ZPLD1, TRAV12-3, PVRIG, ZFPM2, DCHS2, MAP7D1, ZNF354A, DGKH, TLR8, RSPH6A, MCUB, LOC100652931, PPIE, GPA33, B3GNT5, CEACAM7, RPS6KA5, CRLF3, SSBP2,
VAMP4, RASL11B, CYS1, GDI1, SCGB1C1, SFTA2, RTN3, CSNK1G1, BTBD1, ZDHHC13, FRYL, ZFYVE28, TEK, WBP2NL, TMPRSS11B, CRNDE, SCG2, LOC90834, HAPLN3, RPE65, ZFP91, LOC648691, TIPRL, MMGT1, KLRB1,
PCYOX1L, SEMA6D, LINC00308, DEFB126

Gene set: HEPG2
Human hepatocellular carcinoma, established from the tumor tissue of a 15-year-old argentine boy with hepatocellular carcinoma in 1975. (BRENDA Tissue and Enzyme Source Ontology, BTO_0000599)
